TBC1D22A
Homo sapiens, miEAA, miRTarBase mature

microRNAs (7):
hsa-miR-532-5p, hsa-miR-8485, hsa-miR-4633-5p, hsa-miR-499a-3p, hsa-miR-484, hsa-miR-342-5p, hsa-miR-499b-3p
